CTNNA3
Homo sapiens, miEAA, NPInter mature

microRNAs (18):
hsa-miR-514a-3p, hsa-miR-539-5p, hsa-miR-3125, hsa-miR-138-2-3p, hsa-miR-4311, hsa-miR-340-3p, hsa-miR-7-2-3p, hsa-miR-16-1-3p, hsa-miR-3065-3p, hsa-miR-3161, hsa-miR-514b-3p, hsa-miR-590-3p, hsa-miR-7-1-3p, hsa-miR-3163, hsa-miR-335-3p, hsa-miR-495-3p, hsa-miR-31-3p, hsa-miR-4282
